spinocerebellar ataxia 11
Xenopus tropicalis, Alliance of Genome Resources disease annotations

An autosomal dominant cerebellar ataxia that is characterized by ataxia, nystagmus, pyramidal abnormalities and peripheral neuropathy, has material basis in mutation in the TTBK2 gene.

Identifier: DOID:0050961
Synonyms: SCA11; spinocerebellar ataxia type 11; TTBK2-related condition
Parent terms: is a autosomal dominant cerebellar ataxia
Evidence codes: IEA electronic annotation

Associated genes (1):
- ttbk2 (tau tubulin kinase 2): implicated via orthology, IEA based on TTBK2 (Hsa)
